miR-199-5p
Mus musculus, TargetScan Mouse

Method: predicted from conserved seed matches in 3' UTRs; 8mer sites are usually the strongest, then 7mer-m8 and 7mer-A1

Predicted targets whose best site is 7mer-1a (108):
Auts2, Brap, Slc36a4, 0610030E20Rik, Tenm2, Prtg, Sox4, Ark2n, Ipo7, Plppr5, Ankrd52, Mapk4, Kalrn, Fxr1, Bcl7a, Cep85l, Fam107b, Asb10, Sntb1, Pura, Prdm16, Ago1, Bbof1, Ncstn, Arhgap29,
Scamp1, Csnk2a1, Srgap3, Pdik1l, Rock1, Cox20, Osr1, Leng1, Arid2, Erlin1, Rims1, Ubald2, Ppp1r12a, Gpr180, Foxc2, Rassf2, Crim1, Ets2, Tnfsf13, Hmgn1, Cd38, Acot13, Srsf1, P2rx7, Pogk,
Naa15, Rsf1, Tnfsfm13, Ppp1r9a, Atg14, Cabp7, Wnt3a, Mier3, Jph3, Notum, Ulk3, Adgra2, Shoc2, Cacnb2, Arhgap19, Fbxo33, Smarcad1, Lrp4, Prepl, Mink1, Stradb, Nfil3, Rbm24, Rbmx, Pilra,
Dlc1, Zfp618, Pmp22, Ttc19, Pgap2, Ube2q1, Set, Abca1, Phf20, Ppl, Mtmr3, Trim71, Cnot6, Nbl1, Ahsa2, Cog8, Tln1, Map3k5, Adamts17, Tnpo1, Acox1, Suco, Serpine1, Vegfa, Col5a3,
Smarca4, Sox6, Acvr1b, Kpnb1, Tmem135, Ddx6, Atp6v0c, Snn

Predicted targets whose best site is 7mer-m8 (158):
Wnt7b, Rnf34, Pla2r1, Ddx3x, Abcc5, Ranbp2, Zbtb18, Zbtb1, Asap3, Celf2, Ganab, Cav1, Tm9sf3, Kl, Epb41l1, Atp1b3, Slc24a4, Rnf8, Magt1, Klf12, Grik3, Prpf40a, Zfp148, Phf21b, Rab10,
Nsg1, Capn5, Hectd1, Tom1l1, Foxp1, Zmym2, Samd4, Lrrc17, Aftph, Xpot, Zdhhc21, Arih2, Dennd6a, Rheb, Aopep, Zfp607b, Ubn2, Mindy3, Adamtsl3, Rasgrp4, Ccnl1, Grhpr, Strn, Rnf103, Tox3,
Nlk, Yipf2, Plekhf2, Myh9, Orc3, Sp2, Snph, Extl3, Garre1, Nlrc3, Rgma, Hycc2, Bhlhe40, Marchf8, Csdc2, Hif1a, Clk2, Wnk3, Hlf, Sirt1, Hrk, Cbl, Zfp91, Wdr54, Rc3h2,
Pou3f1, Ptpn9, Dnajb5, Rassf3, Traf3, Ccdc24, Fam222b, Mtf2, Zfp764l1, Fign, Rxylt1, Sorl1, Zfp202, Swap70, Qrfp, Tmem150a, Ubl5, Gng5, Map3k12, Cdk18, Sh3pxd2a, Jmy, Gsk3b, Ston2, Slc1a1,
Rnf11, Edc3, Rad54l2, Caprin1, Rgs17, Ppp1r2, Pacrgl, Cdc73, Eif5b, Lin37, Usp27x, Btg1, Apmap, Zbtb43, 1700037C18Rik, Ubap1, Fads6, Lamc1, Ranbp10, Zcchc2, Nova1, Csrp2, Adamts12, Ncoa2, Epha7,
Zfp654, Yaf2, Ddx3y, Mfhas1, Orc4, Rab12, Marchf7, Fsd1, Usf3, Ddi2, Rnf38, Pik3cd, Tab3, Ank2, Tsr2, Rsc1a1, Sat1, Mgat3, Grk3, Donson, Tspan3, St6gal1, Manba, Naa30, Wapl,
Ncor1, Rorb, Hspa5, Itga8, Appbp2, Usp19, Pik3ip1, Ly6g6d

Predicted targets whose best site is 8mer (250):
Slf2, Arhgap12, Med9, Slc24a3, 3110021N24Rik, Cgnl1, Zbtb42, Ninl, Larp4, Cnot6l, Naa40, Plxnd1, St8sia2, Sos2, Gm5141, Ino80d, Zfp512b, Tgfb2, Ptpn4, Bicc1, Cdca7l, Klhl3, Fchsd1, Ipo8, Tmem63b,
Ccdc198, Cstf2, Zfp970, Arrb2, Hdx, Aip, Gprc5a, Etv6, Myo1c, Slit2, Ece1, Hgf, Prdm11, Zmpste24, Csgalnact1, Zfp874b, Flrt3, Sacs, Zfp973, Chn2, Nectin1, Slc25a44, Hmcn1, Hspa12a, Tspan18,
Arhgap21, Npas2, Ltk, Zkscan5, Gm3055, Clock, Tenm4, Nectin2, Evx2, Gpr63, Taok1, Zfp969, Fzd6, Dlg3, Kpna4, Myrf, Clip1, Fer, Agpat5, Tbc1d8, Arhgef38, Kansl1, Ung, Zfp808, Cacul1,
Git1, Ap1g1, Rubcn, Smarcd1, Pax3, Nmral1, Txlnb, Ppp6c, Mark4, Eme2, Wnt2, Adra1d, Zfp961, Acvr2a, Kctd16, Ube2d3, Hmbox1, Nt5c1a, Zfp617, Atxn7, Zfp1008, Zfp579, Gm14288, Gpd2, Wdr44,
Slc25a13, Runx1t1, Zfp870, Bivm, Klhl29, Desi1, Thumpd3, Ikbkb, Zfp934, Ccdc39, Serpina5, Gm3604, Hapln1, Sulf1, Slc35e1, Zbtb46, Clcn3, Fut9, Lrrn4, Vps26a, Zfp286, Fzd4, Slc35a3, Pxn, Junb,
Atxn3, Pde4d, Hdhd3, 2210418O10Rik, 5730507C01Rik, Bcam, Tspan5, Crebrf, Ccdc85c, Ppp1r1b, Arf6, Taf9b, Acsl1, Pex26, Arhgap35, Tmem255a, Ppargc1a, Lcor, Ipo9, Tafa2, Atg12, Ccnj, Map3k11, Ntng1, Wdtc1,
Rad23b, Ucp3, Rlim, Gdap2, Pak6, Gm14296, Ccdc43, Myef2, Pcdh7, Ago4, Plxna2, Als2, Ddr1, Pi4ka, Zfp551, Large1, Zfp867, Siah1a, Nsf, Zbtb20, Mvb12b, Plcb2, Podxl, Parp12, Ets1,
Atp13a2, Zfp872, Pfkfb4, Atg13, Cacna1b, Zfp1009, Saraf, B230307C23Rik, Celsr1, Il2ra, Bend3, Ro60, B4gat1, Arhgef5, Zfp966, Cecr2, Gm12695, Erbb4, Dyrk1a, Pals1, Wdr76, Mical3, Trim67, Zfp429, Lin7c,
Hdlbp, Vgll2, Memo1, Clvs1, Ccdc88c, Rab9b, 9330159F19Rik, Zfp516, Ppp1r1a, Zfp474, Gmpr, Trp53bp1, Wnt8b, Slc25a37, Zfp968, Grb10, Tspan6, Zfp967, Itgb3bp, Micall1, Ccdc120, Gm14412, Mab21l1, Ralgapa1, Pomgnt1,
Ttbk1, Pou3f2, Abcc1, Zfp850, Zfp781b, Akap1, Mgat4b, Pnpla6, Btrc, Rfx3, Gpr137, Zfp1003, Abhd17c, Plekhh1, Gcnt2, Dram1, Apbb1, LOC139424762, Ankrd13c, Sun1, M6pr, Sbk3, Akap13, Pan3, Rbm47
